Curated Gene Ontology annotations of one organism
Evidence codes: EXP inferred from experiment

extracellular region (cellular component, GO:0005576)
- A0A0A0VBR5 (U3-scytotoxin-Sth1h): located in, EXP PMID:24303891
- A0A0A0V662 (U3-scytotoxin-Sth1a): located in, EXP PMID:24303891
- A0A0A0V633 (U5-scytotoxin-Sth1a): located in, EXP PMID:24303891

Organism: Scytodes thoracica
